Organism: Mus musculus
Source: miEAA, miRWalk GO mature

microRNAs (46):
mmu-miR-23b-3p mmu-miR-122-5p mmu-miR-30e-5p mmu-miR-145a-5p mmu-let-7b-5p mmu-miR-17-5p mmu-miR-124-3p mmu-miR-146a-5p mmu-miR-149-5p mmu-miR-340-5p mmu-miR-297a-5p mmu-miR-326-3p mmu-miR-7578 mmu-miR-106a-5p mmu-miR-103-3p mmu-miR-9-5p mmu-miR-24-3p mmu-miR-370-3p mmu-miR-133a-3p mmu-miR-466h-5p mmu-miR-26a-5p mmu-miR-16-5p mmu-miR-181a-5p mmu-miR-125b-5p mmu-miR-136-5p
mmu-miR-451a mmu-miR-324-3p mmu-miR-709 mmu-let-7c-5p mmu-miR-134-5p mmu-miR-449a-5p mmu-miR-425-5p mmu-miR-15a-5p mmu-miR-27b-3p mmu-miR-106b-5p mmu-miR-155-5p mmu-miR-93-5p mmu-miR-470-5p mmu-miR-7b-5p mmu-miR-541-5p mmu-miR-20a-5p mmu-miR-375-3p mmu-miR-758-3p mmu-miR-1a-3p mmu-miR-140-5p mmu-miR-223-3p

microRNA set: GO0006366 transcription from rna polymerase ii promoter
